Lactobacillus helveticus: curated Gene Ontology annotations
Source: UniProt-GOA
Evidence codes: EXP inferred from experiment; IGI genetic interaction; ISS sequence or structural similarity

positive regulation of interleukin-8 production (biological process, GO:0032757)
- groEL (Chaperonin GroEL): involved in, IGI with UniProtKB:P08571 (occurs in macrophage; occurs in blood) PMID:16368998

L-lactate dehydrogenase (NAD+) activity (molecular function, GO:0004459)
- ldh (L-lactate dehydrogenase): enables, EXP PMID:9212432

beta-galactosidase activity (molecular function, GO:0004565)
- lacL (Beta-galactosidase large subunit): enables, ISS
- lacM (Beta-galactosidase small subunit): enables, ISS
